SNN
Homo sapiens, miEAA, miRTarBase mature

microRNAs (9):
hsa-miR-32-5p hsa-miR-4436a hsa-miR-4711-5p hsa-miR-4707-5p hsa-miR-92a-3p hsa-miR-5000-3p hsa-miR-92b-3p hsa-miR-5587-3p hsa-miR-6763-3p
